UBQLNL
Homo sapiens, miEAA, miRTarBase mature

microRNAs (6):
hsa-miR-4450, hsa-miR-508-3p, hsa-miR-542-5p, hsa-miR-6784-5p, hsa-miR-6819-3p, hsa-miR-6877-3p
